Organism: Homo sapiens
Source: Harmonizome dataset JASPAR Predicted Human Transcription Factor Targets 2025
Set type: transcription factor
Association: target gene-transcription factor associations predicted using known transcription factor binding site motifs
Measurement: association by computational motif search

Genes (2500):
H4C15 SLC39A13-AS1 R3HDM4 CDC42EP5 CACNG6 H3C7 HSD17B14 ZNF101 KLK6 CT45A8 ISY1-RAB43 SMIM26 SPATA2 ZNF557 TPD52L2 DPM1 AURKAIP1 ATAT1 SPATA6 TMC4 SOCS4 SND1 MPZL3 ZNF668 MBD3L3
GZF1 ZSCAN12 PUS7L SLIT3 POTEB3 PGGT1B HPDL MOCS3 SPATA17 ZNF14 MARCHF11 FUT1 FGF21 KCNN4 FAM32A ZNF384 NICOL1 SMUG1 XRCC4 VAMP7 RPL29 FYRD1 CHCHD2 KLHL34 LINC02762
ZDHHC7 PSMC6 ZNF646 CT45A7 MAGEL2 ATP2B4 ANKRD37 IL9R SLC25A32 SF3A3 PPAN-P2RY11 STX1A TMEM69 GPBP1L1 CT45A10 MRPS34 TRAPPC14 VTA1 CD209 PRRG2 GTF2H2 ZFP3 SCGB1A1 OSBPL6 PCDHB16
ING1 ELOF1 TXN2 GTF3C3 USF1 SH3BGRL NTF4 TRIP4 SMC1A POLR1A SMIM29 DYNLRB2 NUDT19 FUCA1 CD99 TMEM203 NDOR1 PLCH1 ISLR TRMT10A PLEKHG7 NAGPA H2AC11 TMEM258 FADS2
RPS12 CORIN TLX3 SOCS3 DNAJB12 DDOST COX10 EAF1 PIK3C3 MAGOHB ZNF581 ZNF580 CD2BP2 TMEM167A SLC25A1 TOMM6 MINDY4 MRPL13 GATAD2A COA6 BIN3 OXLD1 CCDC137 KRTAP5-11 ZNF808
NIFK ZNF525 PHF21B MED12 ISG20L2 RAB43 PCED1A ZBED8L AZIN2 XKR7 OCEL1 TMEM161B NUDT18 MRPL30 PDE4C AGA-DT TMF1 PPIL3 POLDIP3 DLEC1 SLC34A1 MCM5 COQ4 TRUB2 ZFP91
ZNF564 CFAP276 DDX27 RUMY4 NR4A2 PLXNB1 CDH15 MYBL2 STK36 RNF25 PSMD13 SIRT3 ALPK1 SDF2 BBIP1 ZNF816 STEAP4 PARPBP NUP37 DCAF4L2 TIAL1 FBXO21 FBXO44 PTGR3 AVL9
H3C13 NMBR VIPAS39 SPPL2A RABEPK NR0B2 WDR24 TPT1 SDR16C5 LIAT1 KCNN1 ACAD8 UBE2D2 PRR35 MTERF4 GSR NCBP1 HIGD2A AP1G2 NOL6 POTEF RFX6 ACSM5 HOMER2 COIL
CDK13 DHPS GNPDA1 IRAK4 SMIM44 ZFAND4 GPR63 SNX7 PCLAF BNIP2 NTSR1 ZC3H4 ETF1 WDR55 SH3KBP1 ADAT1 SERPINA2 ZNF337 HEATR5B LGALS7B MB21D2 TSNARE1 KANSL1L PCDHA6 HARBI1
ZMYND11 GEMIN8 TMED7-TICAM2 CUEDC2 SLAMF8 FANCI MEF2B BORCS8 BORCS8-MEF2B ALG1 VIPR2 MORN1 RASEF MTTP LINS1 ARPC3 RNPS1 NLRP4 PLK4 LCA5L YWHAZ CST11 EDARADD GEMIN7 VSX1
FEN1 PLAA GOLGA2 COL26A1 CREB1 WHRN SLC25A17 SLC25A35 MPZ CRABP1 MTIF3 TMEM232 GTF2A1 OPN4 ZMAT3 CNOT2 NAT8 MAPRE2 MOCOS ANTXR1 RTP3 DIAPH1 ARHGAP9 GPATCH3 ASB7
GNS TBC1D30 CAPNS1 PUDP CLU SIGLEC14 SIGLEC5 P2RX2 LZTFL1 TCP1 SLC6A4 NOP53 ZNF514 HMGN2 LENG9 MYCBP TLR8 TP53RK C2CD4A ASCL4 GTF2A2 AKAP17A DPP9 DMTF1 WDR1
MINDY3 ZNF578 PIGF PARS2 ZNF528 MDH2 GTF2F1 SLC37A3 SOWAHC SEPTIN10 COQ10B SPNS1 RTF2 ANXA4 KNOP1 ZNF180 FRS3 HSPB8 HSPBP1 DTD1 SNRPA1 PDPK1 SFT2D1 UBL5 FBXL12
SLC26A11 MMP12 GCA DHFR2 KCNG4 EIF4ENIF1 SMR3A ARPC4-TTLL3 JKAMP MFSD6L SUPT16H EMC7 PGBD4 RABL2A ZNF845 KHNYN RBP1 CORO7-PAM16 MAEA PEX12 CCNYL1 EIF2AK1 MORC3 UBL4A KCNMB3
COX5B H2BC12 GTPBP4 ZNF669 ZZEF1 TRMT112 PRDX5 DDX53 NR3C2 PTPN12 LMNB2 DCTN5 PALB2 POLR3D TIMM23 HMCES ALKBH3 FOXH1 PPP1R16A DEDD NXT2 SEMA4D MON2 WDHD1 IL17RA
AP1S2 NOL10 GATD3 SLFN12 GPR146 CYB5R4 SETD6 ATP13A4 KCTD15 PDAP1 OR10G2 PARK7 LPXN IMMT PTER DAZAP2 RNF6 PEX2 OBI1 ZNF208 FAM90A26 RAB19 MRPL53 COL5A1 ZNF57
DMAP1 GOLGA3 SLC24A1 INTS14 NOP16 AP3S1 ATG12 PCSK5 PRR14 LPIN3 NOL4L MKRN3 ITGAV UBE2Z GPR31 PLPPR3 LYSMD1 FMR1NB KIAA0825 HIRIP3 DCAF10 SLC48A1 LIAS RPL9 REXO1
PTK2 AMIGO2 XRN2 POLM PPP4C VPS25 NHLRC3 SLC35F6 CENPA GPX1 CCZ1B ENO3 OGFOD1 UQCRQ NCOR2 TAX1BP1 PPP1R12C SDR39U1 NUDT1 MRM2 TVP23C-CDRT4 XPO6 SNRPD2 YDJC HAPLN2
RHEX ETFB FAM24B VPS72 RGPD5 SRGAP2 ADORA3 DKC1 SRGAP2B ZBTB6 MRPS5 IMPA1 PHB2 EMG1 STX5 ZFYVE27 TEX22 CD96 EIF3D SLC39A8 POLR1B SPTLC2 PTK2B WEE1 ATP6V1H
PPP2R5E SIRT5 ZNF436 OGFOD2 ZC3H8 STPG2 AK1 FMO4 OLFML2A E2F4 ANKRD30BL TRAF7 CEP55 ZDHHC6 NDUFB8 TMED9 HSPA13 SMIM15 GLE1 NKAIN4 CCDC93 PSMA8 ELAPOR1 HOXC12 RAMAC
CTBP1 WASHC3 ISOC2 THYN1 PRKAB1 MID1IP1 ZNF718 MBTD1 SLC9A8 SPMAP1 FOXN2 TNRC6B NME1-NME2 DAXX ST6GALNAC4 EIF2AK4 SINHCAF PLA2G4C SLC9A3 XKR9 PAM16 ZNF852 ACTL10 BIRC2 MTRF1L
BARX1 FAM163A FUT6 ZNF124 FXYD3 JAK1 CALR3 GEMIN4 DHX38 RAB5IF GALR2 BBLN ALKBH1 SLIRP ZNF251 GDAP2 PLIN3 PSMG3 ZNF213 ZFPM1 ENO4 SPNS2 METTL14 ZNF284 RABL6
AP4E1 MOGS SLC25A21 TNFRSF10A ZNF48 RPP40 ZC3H3 TSPAN3 DDX49 NMI SCO1 RNF103-CHMP3 SLC31A2 ISL2 NICN1 TRIP10 DRAM2 YTHDC1 HCAR2 LRAT IST1 ZNF562 TRIM4 SLC66A3 NOP2
WSCD2 EHD1 SLX4IP TNFSF4 INPP5E POTEG SBDS MCCC1 SYNPO2 PHKB CCDC97 SH3BP5L DNTTIP2 ZNF749 KRT2 NDUFB7 U2AF1 CUL4B TRIM21 VPS52 RPS18 MIER1 DNAI4 RPRD1A CPNE8
TMA16 PREX1 ATG5 MRPL17 OR5H1 ZNF322 NCOA7 DTD2 ZNF775 NANOS2 SGPP2 SUPT6H NOP14 MSANTD5 ZNF816-ZNF321P USP34 RPS17 RNASE7 CUTA ACVR1 COPS8 RANBP3 CHCHD3 NEK8 TEX12
IMPDH1 SLC35E1 LHFPL6 NDUFA9 AKAP3 PNMA6E NQO1 MMP28 NUP98 PGAP2 CRKL ALDH1L1 MGST1 MICB TMEM175 PLD4 KRTAP26-1 LRFN5 ATP6V1C1 SLC33A1 ZNF511 ENOX2 PXMP2 PTX4 QTGAL
DDX54 ZNF232 GLRA3 RIMBP3B LIPT2-AS1 ARTN B4GALT4 SNF8 TNK1 ANG FIBCD1 IL12A FOXB2 BLCAP HDAC11 ZNF672 FBXL15 SUPT7L ZSCAN20 ENPP3 ZBTB49 DAND5 KRT18 TMSB15B ADAM29
ARHGDIA MRPS18C GPATCH11 GDNF VMA22 CCR5AS ARF4 TZMP1 PRAME LYZ TYROBP MANEAL LEO1 CIB2 IDH3A SAGE1 BCL7B SLC35A2 ERN2 URB1 MRGPRX3 ASTN1 ZNF547 ISM2 LMO4
EGFL7 RORA COX7A1 TSTD2 CCL17 PLXDC1 GATAD1 TRAPPC2 OFD1 PNPO ZNF500 SLC12A8 TRNT1 SLC17A6 SNRPG PDPR CDC27 IL37 POC1B-GALNT4 NLRP14 ZNF214 SMCO4 CPNE2 AVEN TOR1AIP2
PPP1R35 HAUS1 ATP5F1A PLSCR4 POTEC CNOT6 CHI3L2 NEDD4 RHBDD3 EWSR1 GCFC2 SLC38A1 SNX33 SENP1 MFF ZNF260 RBM48 OR4X2 ZNF836 ARL9 BCDIN3D HS3ST4 SSTR4 CARD19 NUDC
STXBP6 RTCB PRR5-ARHGAP8 DUS2 GADD45GIP1 HOOK2 ROBO2 ZNF627 TGIF2LY TGIF2LX KRT5 MPDU1 MORN3 ANKHD1 SF3B1 ALG8 GXYLT1 IRF6 ZNF22 MAPK8IP3 SLC24A4 XAGE5 KDM5C CALHM3 ZFYVE9
RNASEH2C COL6A3 SMIM10 FUT5 CDK5 APOBEC3G PIKFYVE SETX ZNF266 IDNK NCKAP5L ZKSCAN2 APOBEC3F APOBEC3D CARNMT1 AVPR1A PIK3R6 QSER1 MED21 TET3 H2BC4 RPS9 ARSJ TRIM11 SLC38A3
NDC1 CAND2 PRKD2 ADCY4 SLC49A3 POLR2D ACBD3 DCLRE1B CDK15 ZNRF1 PPA2 GDF6 GTF2IRD2B PIGM IL17C GALR1 PRR20E N4BP2L2 ATP11A MRPL18 ZNF335 PPY ANKRD45 GSDMD UAP1L1
RFPL3 PINX1 RTL8A CXXC1 DYNLT1 ZNF488 RMP64 TUFT1 PRKACB PDGFC ASPHD2 FXN NAA60 TPM4 HNRNPH2 SLTM MIA3 SAE1 EFNA4 EFNA4-EFNA3 PEPD ORC5 DCTPP1 PSMB8 ELAC2
NACC2 SLC35B2 PEAK3 SERPINE1 RBPMS AMACR IVL TPBGL SPATA22 CSTF2 ANKRD44 PYGO2 RAB3D NDST2 SP8 NRAS CPEB1 ZNF2 TNXB MYOM1 TCEA1 TRIM3 FAM90A19 SUN2 WDR3
GALNT18 TMEM273 FGD2 TACO1 FLII ELP2 SLC39A6 PRAMEF9 PRSS58 PDE1B NUP155 NBPF10 GPR75-ASB3 GPR75 EIF1AY LDLR DIAPH3 ASMT SKP1 DERL2 WFDC11 FTCD PTGES2 HACD4 YIPF6
PITRM1 UMAD1 TTF1 OTUD5 KTI12 CFAP298 CFAP298-TCP10L APPL2 UGGT1 STXBP2 MEIS2 C2CD4B MTG1 TAF1A RAD23A PADI3 ZNF362 LEPROT GRPEL2 HPCA SEC24C FTHL17 FDX2 RIMS3 ZNF596
CDCA5 ZFPL1 L3HYPDH ERBB2 CSNK2A2 TMSB4Y MTG2 HARS1 RHOT2 EXOC5 VPS18 ZNF414 NPRL2 ARHGEF3 RAB39B ZNF169 TAF1L CHERP JMJD8 TRIM61 ZNF787 TACC3 LEMD2 COX14 CNBD2
MRM1 STYXL1 RASSF10 CXADR MBD6 HIKESHI ANKRD42 EIF1AD EIF2B2 ZNF227 MPZL1 HAPSTR1 PLK2 DNAJA3 TRAPPC10 KLHL18 KIF9 ZNF91 NBPF12 MISP3 GCC2 ZNF813 TAF2 ZNF688 SPOPL
ELOVL6 COG3 ZNF460 ZNF883 ACSS1 PRSS56 TBL2 IFT81 FBP1 STK4 SRBD1 MPG CPT2 OSGEPL1 CCN4 THAP10 VPS13B ABHD17A RNASE6 SF3A2 TXNDC11 UNC45A POLL ANKS3 HGD
DNAAF8 VPS16 TADA3 U2AF2 RBM8A POLG2 TWF1 ZC3H18 GDPGP1 YTHDC2 PFKM ZNF324 FGL2 ACP2 TIMM23B CTU1 ZFYVE28 BECN1 CTSZ PPP1R15A KRABD4 PAIP2 GNG11 BORA TIMM29
VRTN ABCD4 BORCS6 RFC4 TNPO3 PROC MYADML2 ACTG2 TMC1 SEPTIN8 RNASET2 GDF9 REXO4 TUT7 NUDT6 AFG2A SNX9 RAB3GAP2 PRR3 GAL3ST1 NTAN1 GATA3 LONP2 SPI1 ODAD1
ACOT9 SERPINA9 MSANTD4 TARS1 MSANTD2 EXOSC4 DCDC2 INTS10 MUS81 TNS1-AS1 THUMPD3 TMEM91 DDX55 DNAAF3 ERICH3 ATP5PD NAAA SLC71A1 TRPM5 KCNQ1 LSG1 ITPKB DDX56 EGR1 FKBP2
NAPSA ICE2 RPL30 TTR COPG1 AKNAD1 GAPVD1 SGO2 ARL15 NR0B1 PDCD6 CMC4 PPP1R15B TMEM40 MEIOC SAP30BP ANAPC13 AP5Z1 CKS1B COQ5 UBAP2 MAPKAP1 CGGBP1 TM9SF3 METTL17
RSKR SEMA3A WDR83OS AIRE PAPSS1 HMX3 TNFSF13 PRDM5 MASTL ERGIC2 GRIK5 CARD10 CC2D1A BRME1 FAM174B FEZF1 HMBOX1 INTS9 RIC8A CMPK2 AK3 PPA1 MACROH2A1 PPP6C BRCC3
SIM2 IGF2BP3 ERCC5 SH2D2A TSSC4 ELFN2 HMGN4 PLEKHA1 PLEKHA3 LBHD1 CDC45 UFD1 TOPBP1 ZNF195 CRYGS OGG1 SMCR8 PRKAB2 NUDT21 TMEM222 ACLY ODAD4 NAV1 LONRF1 LDAH
CCDC88B CD247 PPP4R3B LSM14B THOC2 CDADC1 U2AF1L4 ZNF202 HSPA4 LYPLAL1 PLAU HCCS USP30 ETNK2 EDNRB EPB41L2 KRT35 PDGFA UGT2A3 EVI2B CD63 NDFIP2 CYREN CLPP DLG1
RPUSD2 FICD NOS1AP OTULINL KHDC1 ITPR2 PIGU ANOS1 CEP97 ZNHIT3 FBXO22 RPL13A SLF1 SPEM3 ZFP37 IL13RA1 MRPL41 ZNF518A ACSS2 GCNA SLC25A38 BYSL CCDC171 REC114 MOGAT2
KCMF1 DPEP2 KCNA10 MED17 RBL1 ARL13A PRKAG2 HEXA ANKRD17 TNFRSF18 SNRPE NXT1 CDK16 SYF2 NAA11 BICDL1 GNAI3 MBLAC2 RAD9A SLC1A3 HCST ATF6B GTF3C2 SLC33A2 HMBS
SCN1B AP1G1 METTL25B MOSPD3 MRPS9 PSMD7 IDH3B F2RL3 FBXO38 HNRNPR FKBP15 SLC31A1 TRPM7 ICAM5 SRMS CT45A5 CIMAP1D IPPK FAM8A1 ALKAL1 TRIM35 CDK7 AUP1 HTRA2 SIGLEC11
RPL6 SPTBN1 XKR5 ZNF747 NUDT4 CCDC32 TXNL4B NOC3L G0S2 ZNRD2 CHST1 UFSP2 CFAP96 DGKA MPLKIP NEIL1 CDC20 HOXD3 SCYGR4 CLDN8 PCYT2 MNMIP1 RUFY2 DCPH1 ATAD2
LRCOL1 UVRAG FBXW2 PRPF3 PLBD1 SLC13A1 ADARB2 TBCA ZNF675 CCPG1 PIERCE2 SUPT5H RPS16 HCAR3 MRPL23 BPIFB1 ANKH BROX ANKRD26 LOC102724652 COQ8A DGKH SLC13A2 SPRR1A ACTR2
URM1 FBXO28 HNF1B CHST10 CAMTA2 ERVW-1 ANGPTL6 SOX8 LMF1 ZNF324B MMACHC CCDC163 CLTB NOP58 TBP MOB3B MT1G GHITM MPHOSPH9 HMGN3 SBNO2 ZNF660 AKR1D1 UTP18 TMEM253
UBB AGER USP38 NCF1 ZC2HC1C PLPBP IRF9 FCGR2A VSTM4 FKBPL EEF1B2 NDUFS1 SPATA31C1 ZSCAN25 DUSP14 RAB1B GOSR2 TAF7L PSME2 CEP83 TLCD4 TLCD4-RWDD3 CLBA1 ZHX2 FCGRT
ACTA2 TDRD9 ALDH4A1 APEX1 ZFP69B CARHSP1 ATP6V0A1 AMPD2 DPM3 ZNF391 SLITRK4 SPC24 MCMBP SEC23IP SLC1A4 TAF1C PANK3 FLOT2 RAB24 BCAS4 KCTD14 OCIAD2 ESRP2 PRSS55 BMS1
HDAC5 SOWAHB DBT LYG2 FAM3A CH25H B3GNT7 MAGEC1 PF4 SCAMP3 WDR82 ATP5PF FBL LIMA1 VPS4B GSPT2 MFAP1 TYW3 YTHDF3 OR6T1 GTPBP2 P3H1 STK10 SCYGR2 SMG5
DOC2A SEPTIN7 MTR B4GALT6 METTL8 INTS6 DPM2 VEGFC LYPD5 MRPL33 TBC1D10A ZNF776 ARMCX6 BARHL2 FZD9 LAMA5 PSENEN LOC101928965 TSPAN9 TMEM74 ENY2 CHURC1-FNTB RGS14 RCC1L SGO1
DYNC1LI1 ADPRS RFX3 SHH TRIM6-TRIM34 PMPCA ENTR1 SHANK2 POLR1E NCSTN COPA LACTB2 TMEM183A MARK4 GTF3C5 YJU2 MAP3K3 PCDHGB2 PRP4K COA4 ARHGEF10L STON1-GTF2A1L UBL3 NECTIN4 CYB5A
CHAD GARRE1 RXFP1 TRIM62 LAMP2 TMEM39B NEDD9 PARP11 LRIG3 CRYGB ADAM21 COX16 SYNJ2BP SYNJ2BP-COX16 SALL3 NDUFV2 MRPL24 GRK4 DFFB ERVV-1 POTEB RPL38 FMNL3 RPS13 SOX14
GABPB2 ZDHHC9 ZNF136 NUP107 SPIDR FNBP1L KCNIP2 LILRA2 TRIM15 PGM2L1 BTG3 BUD31 SEC24D SP9 SLC10A3 KRTAP24-1 POLK PDCD2 ETFA MRPS17 NEDD1 SDR42E2 PHKA2 SLC29A1 PIGB
GPC4 TMUB2 ANAPC16 CLN5 ASB13 TBX15 ZDHHC2 DCPS CD163L1 KIF4A XPOT SETD5 PABPC4 ZNF574 MYH1 ZNF253 CD68 KLHL24 PSMG2 SPIRE1 PDHX USP9X KLRG1 TMC8 POLE
SSU72L6 TIPE2 TNFAIP8L2-SCNM1 AP3M1 TLCD2 RUSC2 ENOX1 SLC17A4 PROK1 PAK1IP1 ADAD1 ADPRM RAC2 PLA2G2E SMIM33 POLR2G BEND4 RAB34 P4HA1 RUVBL2 GSTZ1 POMT2 MGAT5B PIK3R4 RPTOR
FAM174C ABHD15 SERINC3 CYP26A1 USP4 PRAMEF4 RPL11 FAM187B NHEJ1 RWDD1 TRIO C1QA LENEP NHLRC1 STAM2 UQCC5 ACTN1 PARM1 DYNC2I2 VAV2 HTR1B KATNAL1 MTMR14 PUM2 HMG20B
SPAG4 BUD13 TOGARAM1 PICALM PIM2 MMP25 ZNF682 ZNF43 RPUSD1 ASXL1 LILRA6 ZBTB46 PCDHA4 RHEBL1 RPL8 H2BC13 PDZD11 VPS54 HACL2 SLC35A3 EOMES ADAM17 PALS2 BMPR2 RPS15
NRL LAP3 NSUN7 PGA4 PGA5 KRTAP1-3 TBC1D17 BFAR PARN INTS1 APOLD1 CORO1B AP1M2 RASIP1 TBCCD1 TPSB2 DZIP3 CIP2A RPL36A-HNRNPH2 BTK RPL36A OR5H14 TENT5C CSNK1G1 FOXL1
CYP2R1 DNAAF11 PALM3 RB1 ELSPBP1 AGXT ECH1 IPCEF1 THADA PARP10 CEPT1 YWHAB RAB42 MYO1H UBASH3B ERMARD DYNLT2 LAPTM4B MICU1 PIK3CG LRRC61 MEF2D EPHB6 RPGRIP1 SEMA3D
CNNM1 ABCG2 PSMC3IP NT5DC2 DSN1 BTBD1 ZNF548 PPP1R3A MIPEP MEF2C ZFHX2 GPSM2 NLRP11 TMSB10 DEK TANC2 HERC6 USP3 GMDS BAIAP2L1 ACOT13 TDP2 OPHN1 PRAMEF1 ENTREP3
LOC112694756 SMOX HLA-A CNPY2 SRPX KLK13 NGDN ZBTB3 LYPD4 DMRTC2 FZD7 CSPP1 IRX5 UTP14A R3HDM1 ZRANB3 OR2AJ1 ZNF684 GHRL DHDDS SNX16 CLTA BSN ATP6V1G1 SMAD1
ACAA1 SLC35C1 ZNF519 BEND3 SRPRA PRR32 RNASE2 UTS2B DMRTB1 TMEM131L IL5RA ITSN2 ZFP41 TMX1 RITA1 TKFC PANO1 ZFP90 HEATR1 SIGLEC10 PDHA1 MLST8 CASS4 FBXO36 ZNF235
LAMC2 MRPS33 CHI3L1 KASH5 TMEM109 PNPLA7 FAM177B GADD45B MTERF1 ZNF778 UBR7 GON7 H1-4 PHF8 FGF20 P2RY14 PNMA5 SAMD5 CLN3 SLC23A1 PSMB7 FBXL17 ADIPOR1 DEPDC5 ANKRD16
FBH1 RNASEH1 TUBGCP5 RAPGEF5 RARA BRIP1 KRT85 ARMC6 ZNF586 FAAP100 RPL27 CCDC86 GRK6 RTL8B PLD3 SLCO2B1 CENPT MYH9 FKBP1A TLCD1 AP5S1 BANF1 MEOX1 FBXO43 PLBD2
ENTPD2 SLC39A5 SLC34A3 GTPBP8 SPAAR NCMAP MYO10 PEX26 RPS3A CNRIP1 ZNF365 CKS2 TIMELESS CCDC18 CSTPP1 ZDHHC20 NEURL2 KIAA2013 OARD1 BTBD8 PAPOLB DET1 SUGP2 POLR3K CCDC92B
RNASE4 TICRR PSEN1 C8B HEXIM1 F2R TCEANC IZUMO2 NDUFAB1 TMEM80 DGUOK SLC35E2B TACR3 OR5M10 MAGEA6 CCT6B ARHGAP11B ARHGAP11A-SCG5 NPAS3 MMP14 TAF11L2 NFX1 INSIG2 THEM6 G6PC3
KCTD12 MYBBP1A FOXB1 TCP10L DACH2 ARMCX4 TIFA CFAP206 THBS2 CENPK PPWD1 GOLT1B RECQL MYRIP NAT16 HELQ HILPDA TFAP2A KIR3DL3 POLI ARMC7 DMBX1 ZNG1C NKX6-2 THRSP
SNX1 CIAO2A ECM1 UTP3 NOP56 CARD6 TUG1 MORC2 TNFAIP1 IFT20 KCNN2 MTFMT BRD9 TRIP13 RPL35A ETV6 MKRN2OS TLR9 NUSAP1 NYX CXCL8 ZBTB32 PODXL DNAJC13 RHPN1
GCGR POPDC2 SH3YL1 KCNA7 RANBP6 CAMTA1 DNAAF4 POFUT1 PLAGL2 TTC29 ERCC2 UPP2 UBOX5 USH1C FAM53B LSM5 NEXN TAL2 ZFAND3 TRAPPC6B SPATA31A1 SPATA31A7 SPATA31A5 CCDC200 FBXO32
KIFBP COPS6 SEC31A THAP9 CTDP1 DNAJC19 PDZD7 CCDC159 DCAF1 ZNF582 NUP88 COPS7A DNAJC9 MSR1 PRPF8 CAPN13 B3GALNT1 TSG101 GABRB2 RPH3AL TTF2 OSGEP ATP5MC3 NANOS3 ADGRG3
RRP36 EXOSC8 NKTR MYOZ1 OTUB1 AKR1B15 ZNF3 SPMIP11 ETV1 TMEM177 ABCB9 MS4A13 IPO5 NPEPPS ZNF30 ZNF99 MLXIPL TNNI3 TTLL6 PPT2 PKP2 INSM1 DDHD1 ELAVL2 ATXN3L
ANKHD1-EIF4EBP3 HNRNPA2B1 ADSL LPL AADAT SYT12 ZNF597 RNF19A DEFB131B DEFB131A TTC9C HNRNPUL2 ADGRG6 DRC2 VPS13C CFAP73 JPH3 CYP4F8 ZGRF1 VTI1A AMZ1 RNF175 SLC30A5 PTPRA GPD2
TRIR EPB41 TRIM43B AK2 PARP8 KCNK6 SIRT6 ANKRD24 NXF2B CCDC90B AGAP3 OVOL3 RDH10 SNRPB SERPINB1 COLEC11 IL31RA NPHS1 FOXA2 RTCA TMEM185B EPB41L1 CCNC GJA3 SPDYE6
AFDN MYL9 SLC18A1 HEPH HS3ST1 OR10Q1 ST20-MTHFS PRR15 FAM209A FRRS1 CLDN15 FGF17 MEP1B APOBEC1 RBM4 BRD7 PRAMEF11 PRAMEF6 KLF14 WNK2 ZEB1 SLC7A8 B9D1 ARRDC4 RGS9BP
NADK2 CHSY3 TMEM233 GPR174 PRMT6 TMEM45B LHX8 MFSD6 BLOC1S4 ACAP1 CENPN PTPRK NCOA3 SV2C ARF5 CISD3 BMP8B SMIM35 TMTC2 GNG14 CBX5 CETP ZNF304 NPY2R CDH5
NRIP1 RBM25 SULT1A1 TRABD GMNN GNAO1 HECTD1 DOK6 CENPH MYH10 VWA1 RBMY1D EBF4 ALG1L2 IGSF3 RTP4 CILP MOGAT3 ZNF70 RRP12 PGAM4 FAM91A1 CENPC OSR2 ENTPD6
SEC14L6 DDTL PUS10 NDUFA2 LRRC56 ZCCHC2 FA2H COMMD2 CDY1 MINPP1 IDH2 CDC42SE2 IRF5 BCL2L2-PABPN1 CAMK2G CNTN3 SNX13 FCHSD1 KRT32 GOLT1A HOXB3 DBNDD2 ARHGEF1 PRRC2C RPL14
HOOK3 PUS1 SMOC2 TMEM185A KRTAP12-4 TGM1 STXBP3 VHLL ZNF83 LY6H SYNGR4 TMEM143 PSMD4 MLH1 EPM2AIP1 EIF4EBP1 CEND1 GOLGB1 MAP3K15 CCNL2 TXK SNX25 POTEI CIBAR1 DPYSL5
METTL25 GEMIN6 SRSF7 APRT PIGW SHMT2 CRYGA JDP2 TSHZ3 CPTP UCK1 EPHA1 STEEP1 PSMG1 CLIP2 KBTBD4 ROGDI CDH12 EFCAB13 SIRT7 SUPT20HL2 GLRX3 STX7 ABHD18 ZNF875
ABCB6 NUDCD3 NIPSNAP3B SEMA3E STX16 FXYD5 GRB14 PMEPA1 IL7 ZNF768 OPN1MW3 RASA3 PPP1R37 LYRM2 DCST2 DCST1 EMSY ULBP2 NIF3L1 CPLX2 ETHE1 STK24 LBX1 TRIP11 ZNF717
UTP25 ATL2 XDH ZP2 FSTL1 FRMD3 DCTD ARSK SKIC3 MATN2 BPGM PDE1C AMPD1 NFKB2 PACSIN2 SPESP1 RPL37A TEX261 OR6C2 BBS1 KCNA3 AGPAT2 APOH ADCY5 FAM222A
ABCA1 CLSPN SACK1F PCDHB6 NME3 KIF11 IDE GPRIN1 XRRA1 SPCS2 CHTF8 DERPC MYBL1 KCNT1 KIF3A ANKRD18A KIF22 LRRC37B C3AR1 MYT1 CAMKMT TRMT61A RBMX PSPN TRA2B
DHX33 USP6 ANKRD29 RNASEL LENG1 EEF1AKMT4-ECE2 EEF1AKMT4 FURIN OPA3 TAF6L CDKN2AIP ARHGEF10 PLPP4 N4BP2 ZNF181 SMIM8 RPUSD3 ACTRT3 UBP1 CERS6 TSPAN2 HNRNPL RBM22 IGLL5 RIBC2
SMC1B OR1E1 SACK1C PPARG GLP1R DEPDC4 PAQR4 TPPP2 STX4 PRSS50 ERLEC1 ARHGAP1 OSBPL1A ATP5F1E CROCC HLA-DQB2 RAB6D DYRK1A PPIB VTCN1 DZIP1 CHMP4C CASP7 AAGAB PEDS1
SUMO1 SPINT4 KLHL42 SNAI2 COX20 IL17F ATIC BMP2 MAP3K13 JMY DMGDH ALCAM TTC1 BOLA1 H2AC21 MAPK8 ZNF442 AIF1 SURF1 SURF2 CHAC1 ST6GAL2 DUSP11 TRPC5OS GIMAP8
ADA DEPDC1B MED23 FLRT3 TPBG PIGH FASTKD1 WT1 DUXB CPHXL PRODH2 EGFLAM TRAF5 XXYLT1 RPRM CD81 ARHGEF5 IQCF3 FANCD2OS DOCK3 PLPP6 RRS1 TRMT2A CD46 DCP2
ALDH18A1 ZNF773 AP5B1 TAF11L7 TAF11L6 TAF11L3 TAF11L4 CENPW GPATCH8 BCL2L15 DKK1 PSMC3 CNTN4 DUSP5 SAXO6 SVEP1 DUSP21 OR7G2 CPLX3 ZNF732 ERGIC3 IMP4 OGFRL1 NUP54 CTNNAL1
MGST3 SLC19A3 KIR3DL1 OR2AK2 TOMM40 CARD14 SERPINB10 PDCD11 ATP5MK PPM1L C1S TULP3 TAF11L13 TEX10 OR7G3 SOX5 NEUROG1 MAP1LC3C MAGED4B LPAR3 PPP2CB RSPH4A SKAP1 EIF4A3 MSL3
CLDN9 RPL12 VAV3 LRSAM1 NEFH NFYA CCDC169-SOHLH2 HEMK1 CDK12 PPP3CA HSD3B2 CENPQ MMUT TOP2A KLK1 CSRP1 FAM25G PGBD1 SDHAF3 HMGXB3 SPAM1 CENPF DNAJB11 HAS2 NOSTRIN
CPSF1 FCGR2B FCGR2C SPTBN4 NEK4 NPFF LGALS9C CCT8L2 CYGB ARHGEF35 DISP3 LRRC37A3 LTBP1 CLCN2 ATP1A3 GOLPH3 TPRG1 TNFSF10 CDX1 ZNF706 CLEC20A PPP2R3C MS4A1 CHID1 STAU1
PSME1 KCNJ6 ZNF821 GDAP1 TACR1 HEPN1 UQCC4 CDKN3 PPP1R3G SLC4A11 LYAR RBBP9 RASSF4 NT5E DENND6A FAM90A10 CCDC74A MGA DUSP13B FUT7 ZNF507 SLCO1B1 IL11RA SCN7A TOMM5
STON2 PRSS22 NKD2 RNASEH2A RAN TMEM107 PCDHGA4 CRY2 SF3B4 LELP1 BCL2L12 CBX8 CAPN5 NT5M MKS1 CLPB TRPT1 UQCR10 ZMAT5 SLC30A6 TNFAIP6 CLEC11A CFAP47 ACOT12 LRRC75A
DPCD VPS37A CD109 ANKRD2 PTPRH RO60 DRAM1 EPHA6 AKAIN1 FNBP1 BLTP2 SSH2 DGAT1 DDI1 NBPF20 NBPF15 GRPEL1 MCM7 RAB6A NUP50 KRTAP10-11 ZNF510 DUSP18 ZFP36 PLA2G2A

Gene list: ELF4
E74-like factor 4 (ets domain transcription factor). The protein encoded by this gene is a transcriptional activator that binds and activates the promoters of the CSF2, IL3, IL8, and PRF1 genes. The encoded protein is involved in natural killer cell development and function, innate immunity, and induction of cell cycle arrest in naive CD8+ cells. Two transcript variants encoding the same protein have been found for this gene.[provided by RefSeq, Jan 2010] (NCBI Entrez Gene Database, 2000)
Link: https://ncbi.nlm.nih.gov/gene/2000
